Noonan syndrome PTPN11
Homo sapiens, Enrichr library Rare Diseases GeneRIF Gene Lists

Set type: genes associated with a disease
Resource: https://www.ncbi.nlm.nih.gov/gene/about-generif

Genes (19):
- BRAF (B-Raf proto-oncogene, serine/threonine kinase)
- CBL (Cbl proto-oncogene)
- FLT3 (fms related receptor tyrosine kinase 3)
- HRAS (HRas proto-oncogene, GTPase)
- IGF1 (insulin like growth factor 1)
- KRAS (KRas proto-oncogene, GTPase)
- MAP2K1 (mitogen-activated protein kinase kinase 1)
- MAP2K2 (mitogen-activated protein kinase kinase 2)
- NF1 (neurofibromin 1)
- NRAS (NRAS proto-oncogene, GTPase)
- PTPN1 (protein tyrosine phosphatase non-receptor type 1)
- PTPN11 (protein tyrosine phosphatase non-receptor type 11)
- RAF1 (Raf-1 proto-oncogene, serine/threonine kinase)
- RIT1 (Ras like without CAAX 1)
- SHOC2 (SHOC2 leucine rich repeat scaffold protein)
- SOS1 (SOS Ras/Rac guanine nucleotide exchange factor 1)
- SPRED1 (sprouty related EVH1 domain containing 1)
- SPRED2 (sprouty related EVH1 domain containing 2)
- STAT3 (signal transducer and activator of transcription 3)
